Organism: Danio rerio
Source: Gene Ontology annotations
Aspect: biological process
Evidence codes: IBA biological aspect of ancestor; ISS sequence or structural similarity

Genes annotated directly (4):
- insyn2aa: involved in, IBA
- insyn1 (inhibitory synaptic factor 1): involved in, IBA
- insyn2ab (inhibitory synaptic factor 2Ab): involved in, IBA
- npas4a (neuronal PAS domain protein 4a): involved in, ISS

GO term: inhibitory postsynaptic potential
A process that causes a temporary decrease in postsynaptic membrane potential due to the flow of negatively charged ions into the postsynaptic cell. The flow of ions that causes an IPSP is an inhibitory postsynaptic current (IPSC) and makes it more difficult for the neuron to fire an action potential.
Identifier: GO:0060080
Synonyms: regulation of inhibitory post-synaptic membrane potential
Parent terms: is a regulation of postsynaptic membrane potential; part of chemical synaptic transmission, postsynaptic
